# KLF4 (KLF transcription factor 4) (part 3 of 5)

Organism: Homo sapiens
Source: TFLink, small- and large-scale evidence

Targets, continued:
NAB1, EWSR1, POMT1, HOXC12, SRPX, CPN2, SSPN, CDPF1, RGS8, C15orf61, ATXN7L3, PLEKHG4B, NDUFS4, SIM1, MUTYH, RNF43, LHX2, UPK3A, SHF, ATOX1, IMPDH2, SMURF2, RPL19, GPAA1, ELAPOR2,
TMEM50A, TMEM222, GPC2, RAB36, TMEM44, ZNF830, ORMDL3, PVR, CDKL2, PDAP1, WBP4, DENND11, GREB1, TPM4, PLEKHF1, CEBPE, JRKL, FBXO46, NUAK1, WDR26, RHBDD1, RTTN, TSPAN4, SH2D1B, CCDC81,
SMIM29, H1-4, SNPH, CASK, PPP3CB, NXPE1, HLA-DMA, ZNF699, NDUFAF8, FANCL, PTGS1, TOR1A, CHTF18, DCAF8, SVIL, MED28, TUBAL3, MINDY3, PKD2L2, CHEK2, TTC3, CCN2, PEAR1, ANKRD10, LRRC41,
CWF19L2, GYPC, DDIAS, TRIB3, NEK10, TPM3, RNF187, PSENEN, ZNF324B, GSDME, FANCB, BNIPL, BAZ2A, ETV4, PDCD5, EPN2, CAMK2B, ABCB4, ZNF433, BMP7, RNF19B, METTL15, PODN, SAFB2, PPP6R2,
M6PR, TMEM82, CHRM4, MORC1, KPNA3, BLACE, ZSCAN20, PLA2G4F, TTC39A, IL17C, MMAB, PUSL1, RWDD1, SGIP1, ZNF140, MPPED2, CBX7, RBPMS2, CMTM7, CLDN4, LIPT2, GNA13, SLC36A2, SLC25A33, DDB1,
PDZD11, UNC5A, IFNG, AXDND1, NPIPB2, AP1M1, TTC27, PEA15, CLSTN3, APOE, ZDHHC2, TRIAP1, EDDM13, ACTR2, PRKAG1, ACOT4, ZBED6, PSMD14, ADAMTS2, FAM181A, NDOR1, LIPM, TGFBR1, ACSS1, KREMEN2,
MSTO1, MAFG, SENP2, DCTN3, SMKR1, METTL8, SPTB, PLCXD3, BLOC1S1, RXFP4, ZNF471, CHID1, BLVRA, PARP1, CTNNA1, FBXO27, RNASET2, PSAT1, TSTD3P, GXYLT1, GJA3, ABITRAM, RBPMS, LARP7, ACRBP,
RANBP10, ATP6V1D, EIF2AK2, RP2, DDX39B, FAM124A, NHLRC4, SAP30BP, NDRG4, USP3, MRPL3, AKAP5, SRP54, PHYHIP, AKR7A2, HS3ST1, PI4KB, RBM20, GARNL3, OTUD6B, BEX5, C5orf34, NBEAL2, NUBP1, TRBV5-3,
MBTPS1, RHOBTB1, ERC1, CRY2, NDFIP2, ZNF493, MED12L, PCOLCE, IDH3G, APOOL, SEPTIN5, EYS, FOXF2, TEKT4, RAB3IP, LSM10, CFAP251, GIN1, MDN1, GUCY1A2, HAPSTR1, PCGF6, EEFSEC, TAF15, C2CD3,
ZNF267, WDR7, PILRA, PPM1N, RBBP6, ZNF672, SLC19A3, TOR2A, TRIM26, ETS1, ZNF829, HDC, CLDN3, TXNDC5, PAF1, CFAP73, SNCA, ZNF488, CTXN3, NADK2, ZDHHC1, INTS2, IFT20, ATXN7L2, TSPAN10,
ARMCX1, SLC41A1, MAX, CISD2, ZNHIT6, DNPH1, CHST8, RFC5, ZNF581, NAB2, JPT1, PIR, PLOD2, HSPA4, SELENOI, TRMT1, ZNF358, IKBIP, HBM, SMC3, RASGRP4, TNF, H6PD, FAM117A, MYL12A,
SIGLEC15, CENPU, TTI1, CCNT2, SNX29, DLST, ZNF573, CXCL14, CEBPA, WDR76, OXCT1, CSNK1D, RNF169, DENND2D, WWC2, MBOAT1, JAZF1, HES1, LRP12, GIGYF1, TMEFF2, DUSP11, NTHL1, SELENOP, TNFAIP1,
TESMIN, RPS6, FAM110B, PELP1, ZSCAN30, SLC47A2, RPUSD1, ZNF574, GTF3C3, ACSL4, SYNRG, PAWR, LYSET, PLXND1, BORA, LRRC32, ZC4H2, CD99L2, TIMM10B, DGKD, GLDN, DSE, CIBAR1, TF, TMCO6,
ERLN, EXO5, MOB3C, PLP2, PMS1, TGM3, CDC5L, RAD9A, PLAAT3, P4HA1, BTBD3, GCNT3, CAND2, SLC6A4, HMCN1, ATP12A, DEPDC1B, HPGD, CXorf38, PRRC1, NSUN6, POLR1C, LAMB1, KXD1, IQUB,
TADA3, CCDC97, CIP2A, MSRB3, NDUFC1, CLDND2, FGFRL1, C2CD4A, RAB27A, EHF, PHETA1, ZNF773, ZFP62, PLB1, PPIL3, HCN1, CTHRC1, DNM1L, ADTRP, TEF, PHPT1, SLC12A4, MVD, SLC5A1, ZFHX2,
ARPC3, LAX1, ZFYVE1, ROGDI, PRKCA, LGI3, PPP1R3C, TRAF3IP2, ATP6V0A4, ZSCAN32, LMF2, DENND2C, RSL1D1, RNH1, LZTS2, DIAPH3, HAS2, MAGI1, SIRT1, VILL, TMEM14A, NFXL1, ZDHHC11B, TRIM34, ABHD6,
CDKL3, ZNF444, C11orf52, MVB12A, TCFL5, RBM27, CYB5D1, ZNF417, TSLIG3A, KIF13A, ARHGAP6, ATP6AP1, PTGER4, RGS7, WDFY3, CTDSPL, TMIE, TTC9B, CCAR1, CNBP, IRS2, PXMP2, NWD1, NBR1, FXYD7,
GFER, ASXL2, ZNF606, XKR9, REV1, TPRA1, ACER1, BGLAP, KLF17, CPNE8, NEIL3, EFNA1, BIK, MACROH2A2, KRT6A, IL12B, SP100, SEMA3D, UBL7, MAD2L2, DPP6, VTN, ZER1, UNK, MATK,
PRMT2, CALU, NDUFA3, SZRD1, RETREG1, OTUD3, PKMYT1, CDK20, IL3RA, EIF2B4, HOGA1, ZBED8, SYNJ2BP, SNX3, INTS6, LIMCH1, GMEB2, SMARCD1, NFKBIZ, AGL, NPM2, SLC44A4, HYI, FRS2, SORBS3,
SCG3, HECTD2, WDR33, APPBP2, SVOPL, VRK2, CKAP4, AASDHPPT, MKX, SFRP2, NOL11, ATP6V1B2, DAPK1, VSNL1, TM9SF2, CHST15, YRDC, CASP7, KCTD16, EFHD2, CLVS2, SLC4A8, SPNS2, WDR45B, AGPAT3,
BANK1, ADAM29, ZNF146, PLPP2, SLC36A1, VPS8, ZNF587, TGS1, KMT5C, TAF1, CHCHD6, C5orf15, PDHB, SYN2, SMO, PCDH19, NTNG2, SIRPG, SMAD3, TRAK1, WDSUB1, NOTCH1, EIF2AK3, HNF4G, ELF1,
TMEM128, ZNF181, KANSL3, RSRP1, PROS1, RPN2, NICOL1, TRAJ38, OLFM2, RGS10, GPX3, GSTO1, LONRF3, ABAT, ZMYM1, GDF1, PRKCH, TAF1B, INTS15, GFAP, HACL1, NOP2, DDX11, LSM2, CST2,
AANAT, CTBP2, KLC3, GRK6, CCDC110, ART1, ZNF418, TDG, NELFCD, ATP5MJ, MPP4, MAP2K4, GSTO2, ACACA, EHD1, CYP3A5, PPFIBP1, CCDC91, KCNF1, SPATA6L, ZNF516, IPMK, TMEM219, PPFIA4, CFAP99,
CRHR2, ING1, AKT2, IGSF1, FCRL6, MBD1, AGBL2, TULP3, SRD5A3, PIGC, SPTBN2, APBB2, UBN1, PPP1R21, SPX, SREK1IP1, JMJD7, SPESP1, NUDT7, STEAP2, APOO, IL22RA1, WNT11, SRCAP, LIPH,
XRCC5, RSAD1, SPRED1, GPR137C, LAMTOR5, SAG, ONECUT2, EN1, MORN2, NPHS2, SHISA4, TM9SF3, RAB1B, NPR2, EPHA7, CDKN2AIP, KCNJ10, RHOT2, RPL24, TARS1, LGR6, HMOX2, STARD4, MYL4, TMEM116,
LOC102724159, RAI1, FBXW7, SUSD1, NSUN2, TMEM258, RTN3, UBE2O, ZNF234, CCNYL1, CEACAM21, GTSE1, RAB26, ACY1, IGFBP5, SMIM30, RNF14, GATA6, MICU3, TMEM106A, STAMBPL1, KCNIP3, DCK, LCMT1, DNAJB9,
SLC23A2, RSPH4A, DPYD, P3H1, NPNT, NCBP1, TXNRD1, SLC22A4, ERICH6, CAPRIN1, PPM1A, FHDC1, EDEM1, TNFSF13, SPCS2, PAK1, CSPG5, ERGIC3, TBK1, QRSL1, IRF2BP1, CA2, SLC15A3, B4GALT4, IL20,
MAP2K6, RNF144B, PTPRB, HSPE1, PCDHGC5, BSDC1, CMKLR1, MT-ND4L, IMPG1, TDH, MYH10, MEIS1, SHROOM1, PAAF1, JPH4, VTCN1, AGRN, HJURP, PNMA8B, FBXO42, RASL10A, CERS6, PGAP4, RINL, PHF5A,
ZKSCAN4, DGCR6L, NAGA, IGLV5-37, ZZZ3, RAB3C, RCN1, QTMAN, TARDBP, SHLD1, CTRL, ECE1, NME1, CDYL, FLCN, ABHD10, TBXAS1, GJD3, ITGA6, CAD, HTR3C, ESAM, ABHD5, NUP88, INSYN2B,
LGALSL, RNF32, DDX43, FZR1, SEZ6L2, AGPAT5, SIX5, ZNF526, KDM4C, NBN, MARCHF4, POLM, RIMS1, CTF1, SMYD3, EVPLL, CHGA, PLEKHA5, B3GNT3, SRD5A1, BNIP1, CATSPERQ, ZNF778, RNF217, RNF216,
OXSM, POLL, KCNH2, BBIP1, HS6ST1, PSMD3, USP13, CYP4B1, YJU2, MYH11, ADD2, CLN5, EPHB1, DHRSX, MAFK, PARP6, CACNB4, MAP7, METTL25B, EIF1AD, GALNT18, LEFTY2, GDE1, VPS53, KLHL42,
MORC4, PNLIPRP3, HMGN2, TSG101, CRYGD, TMEM178B, GSN, FA2H, SEMA3E, PIGL, CCDC62, EMC6, NPM3, SLC6A15, CHAD, SMDT1, SLC25A25, CENPQ, CYREN, C2orf42, MANBA, LRG1, COX6B1, RBMXL1, KLHL29,
ICE2, ZNF696, DNAJB12, CD22, CRADD, CBFA2T3, FAM167A, TLK2, TRIP11, TMEM45B, DHRS4L2, LOC645967, BMP2, ADAMTSL1, PIWIL4, SLC4A7, LRP1B, LGALS9C, ATP2B4, PCDH1, ELK3, BCL2L14, SAR1B, DBI, DTX3,
ZNF367, LTB4R, B9D2, ZNF320, C11orf96, SCLY, GBP3, BICD1, AEBP2, CENPB, CSTF3, CKS1B, NR2C2AP, ABCC9, FAM177B, MT1H, GAL3ST1, MRPL11, FHL3, TUNAR, UBR3, NAA16, SLC37A1, SERPINE2, ZC3H18,
NNMT, NFIX, CRBN, CKS2, C11orf98, DPAGT1, SLC12A2, ANKRD17, MIER1, CABP5, EVC, SLC26A6, FOXK1, CILP, ZNF81, ZFC3H1, SLC43A2, ATP5IF1, DIABLO, TGFBR3L, USP35, APCDD1, TACSTD2, PHKA1, RAB6B,
SEL1L2, HYOU1, NCEH1, SLC34A1, MOK, PLEKHA3, KCNJ8, CUL7, AKAP9, EFCAB6, AP2A1, CPSF4, OSBPL6, CHSY3, KDM4A, CIRBP, MYH9, LONP2, MCM9, VIT, INCENP, PSD3, EIF2B3, TRIM23, PSMD6,
CHRNA7, PRIMPOL, CT62, INO80C, FAM25G, MGMT, HDAC5, KIFC1, C16orf78, CNTRL, CTNND2, TP53TG5, HSD17B1, SELP, UCK1, TMEM200B, RPP38, PALD1, HAL, KLF2, SNX20, MANEA, AARS1, SGCE, SCARB2,
TMEM51, C19orf25, CALR, MBD3, PYGL, ZXDC, ZFYVE21, APOA5, CMAS, DNAJC19, MMP13, NUP98, GPKOW, ABLIM3, MPV17L, TMEM185A, PMF1, THAP7, RASAL2, INTS3, PTDSS1, ATP2A3, TC2N, METTL18, STARD6,
TBC1D9B, GLIS1, PEX19, GNG2, CMSS1, SNRPB, KRT13, IRF2BPL, LRRC37B, PRMT2IP, PINLYP, IL13, SMIM8, CAPN13, ZEB2, OSGEPL1, FAM120C, NHSL1, JPH1, TFF3, GMCL1, TBC1D10C, BCAM, SOS1, ZNF326,
ZFR2, UFC1, KRTAP4-8, LMBR1, MCOLN3, MAP2K7, CNKSR1, VLDLR, PANK2, LAMB2, CAVIN1, KLK2, MUC15, PDCL2, AGBL3, FOXL2NB, YDJC, MKRN1, ARMC1, SGPP1, TUBD1, CTSZ, RNF224, UROD, PNPLA1,
DPH3, CEP57L1, H2BC11, VANGL1, BEGAIN, ANO4, ALPG, TUBG2, TBC1D8B, HAUS7, XBP1, MOCS2, DENND4A, QTGAL, DUSP15, TENT4A, TEAD4, ZSCAN21, DEAF1, SLC52A2, CD164L2, IKZF5, FAM78A, PUDP, ALAD,
KAT8, HHIPL2, HTD2, GRIN2D, VDAC1, ITPKB, RALA, DDX49, HDGFL2, CFAP65, CRACD, KIF5C, CPSF4L, IKBKE, ANXA1, FOXL1, GPR39, ECI2, CGN, KLF16, U2AF2, MFF, WTAP, KICS2, DYNC2I2,
SLMAP, YIF1B, INTS1, DOC2B, RAC2, CDH8, GABPB1, GRB7, PLEKHA4, PIK3R3, ADM, CFI, TNFRSF10D, MCTS1, CRTAM, MYO1D, SCAI, MRC2, PHF23, KIAA0232, MPP3, NOB1, SH2D5, TRIR, SKIC3,
MICAL1, RAB4B, CCDC163, PMPCA, TNNI1, LEAP2, NIPA2, POLE2, BCORL1, DOCK8, RDX, RNF135, CPT1A, TMEM37, SMCO4, SOWAHC, RNF186, ELOVL1, DDR2, DDX60, FAM91A1, SLC5A10, ADGRG3, ORC4, S100A9,
PSCA, HLA-B, KRT27, RIPPLY2, NRN1L, UBAP1L, H2AC7, ZSCAN9, HLX, MTHFD2L, MKI67, TMIGD1, ITPK1, UBAP2L, ZFP41, MAK16, CREB3L1, AS3MT, PHB1, ZBTB33, CYP26A1, PSMD4, BMS1, PRUNE1, VCAN,
FOXA1, ST6GALNAC1, B3GAT3, FADS2, CCDC15, METAP1D, FOXA2, TIPRL, CPT2, MON1B, CDC7, TSPAN3, CENPP, PHGDH, CCZ1, DNAJC25-GNG10, KDM5A, TDP2, EEIG1, MYB, JAGN1, TSACC, MIGA1, ARID1A, CHCHD1,
MTX1, EPG5, ARMC12, SHH, NBPF12, SNRPN, STUB1, RPL13, KIRREL2, CHRNB1, EME1, UHRF2, LPCAT3, LST1, STAP2, PCDHAC2, OSBPL3, TGFB3, POPDC3, CFAP68, CHUK, FANCD2, SULT1A2, CIMIP2C, LRMDA,
TNK2, C1orf122, ZC3H3, SERPING1, BBOX1, CCDC106, HDAC7, TMEM71, DAZAP2, FBXO48, CAMK2A, CREBL2, ABCB9, IKZF4, SMCR8, FKSG49, HNRNPUL2, ALDH2, ZBTB25, MRPL36, PPM1F, SLC25A13, GCNT1, PAQR6, KRT34,
DOCK3, MAPK6, PEX11B, TBC1D24, TSR1, PRIMA1, LAMC3, PRSS35, TUBE1, SFT2D1, NTRK1, CRACR2A, PHACTR1, TRPM8, SLC38A8, KATNAL1, TMEM123, NDST3, ATAD1, SLC25A15, IGLV1-47, TFE3, IL23A, NDC80, MUC20,
VWA7, BCS1L, CNTN2, ASAH2B, TENM2, RAET1G, SMIM13, MTCL1, ADH7, OCRL, C3orf49, MSC, MIB1, RAB17, USP10, FGF3, MOSPD2, STARD3, LONP1, NSMAF, FNDC11, HIF1A, CNTNAP2, COL25A1, PPHLN1,
PPP1R35, DDRGK1, ZHX3, IFI16, RTKN, CTSW, GULP1, GOLT1A, LRRC75B, ITGAV, NSF, ZNF775, PARS2, ABHD14A-ACY1, XPA, TRPC3, CRIPTO, TIMP2, CCDC174, TMEM231, ACBD4, LARGE2, PXYLP1, TYW3, SIRPA,
LPCAT4, TERF2IP, OVGP1, DNAAF1, TPCN1, IFT56, CCDC188, TBC1D5, SMAD1, NUB1, PAM16, ELAVL2, LRIT3, CCS, POP4, FAM120A2P, PARP9, ANKRD13A, ADAMTS17, HK3, GPRIN1, ZNF770, BCL6, DGUOK, TRAM1,
NUDT6, KCNQ4, PAIP2, SHANK2, PEAK1, KLHDC1, POLR3G, SYNGR2, DUSP28, ECPAS, TEX12, NFAT5, TRIM9, DTHD1, SYT13, ZNF664, FPGT, FAM117B, ERMP1, MOCS3, UBE2F-SCLY, THYN1, GOLGA8B, MAGEF1, SUGP1,
ARCN1, PUM3, PROM2, FAABTP, MTMR12, EHMT2, HINT1, DKK3, C22orf39, ZNF292, ABCA12, COPS2, NME2, ATAD3C, VGLL4, LACTB2, SMARCC1, PAK1IP1, CMTM5, POP5, PGAP1, CD47, SPOPL, RBKS, TSPAN33,
KIF26A, CCDC184, SLC52A1, UBE2D4, LRATD2, PPP2R3A, HSPA2, FLT3LG, NTSR2, MT1B, SPECC1, MTFR1L, ATP6V0C, RBAK-RBAKDN, MINDY2, TMPRSS11D, SLC38A1, EPS8, GMPPA, PRPF31, TCP1, KAZALD1, KCTD6, PTEN, MZT2B,
JMY, AMFR, SPIN1, ITPRIPL1, SLC26A7, TMTC2, GALNT3, ERLIN2, RPL41, COL5A1, GYS2, NDUFA2, HPS5, NDUFA10, CTSF, ZNF790, PGR, ADAM17, TMEM260, AP1AR, S100A13, RAB10, EOGT, SNRPA, METTL27,
ZC3H12D, CFAP36, PXN, TNFRSF6B, UBA3, AP3D1, FBXO39, HYCC1, MEIOB, TMEM69, DKKL1, KIF26B, SUZ12, BNIP3, CCDC152, DPYSL2, RHPN1, EHHADH, TLL1, RNASE12, CCN5, COL4A3, RASEF, RPS3, HIBCH,
VSIG10L, AZGP1, PABPN1, MAMDC4, ARHGDIB, TBC1D20, MUC1, MTREX, CCNO, ZNF615, FEV, RPS6KA4, HSD17B13, HHLA2, CAMLG, CAPS2, SPIDR, MCC, DGKI, UHMK1, SMIM12, SEC24A, TXNDC11, TRAJ56, PABPC4L,
KCNN1, MAN1A2, KDM1A, DMGDH, PPT2, ZNF207, CCDC17, ZNF736, FAM114A1, DKFZp434P228, HMG20B, SNX2, CFL1, PCDHAC1, TARS2, JAK1, SCML2, AVPR2, SLC75A1, PDK3, SPDYA, PHYHD1, CCDC134, PCDHGC3, PPID,
RPLP2, ALG6, MYSM1, NEK5, CPQ, GPR83, ZNF322, GPATCH11, KRABD3, DNER, CNOT9, CAMK2D, TIPE1, TRPM6, RNF166, SNTB2, UBXN8, AACS, RPS11, ZNF277, SCNN1A, TMEM80, MAD1L1, PANK3, CYRIA,
THAP4, TRMT10C, TOB1, SPIRE2, PSD, CCT6B, RBM8A, POLG, PARG, TICAM2, PTPMT1, KIDINS220, GHITM, ZDHHC20, NRIP2, ASPHD2, C8G, SOCS5, MDH1B, NBPF1, INSIG1, PARP3, B3GAT1, CCDC137, SLC13A5,
MALSU1, SNX5, ZNF329, GLOD5, LAS1L, CPNE6, PAICS, RNF13, PPP1R11, PARP11, CFAP144, TIMM10, ARHGEF37, POLA2, BSPRY, KRABD2, ZNF536, LYAR, C6orf132, RB1CC1, DTD1, FGFR1, SLPI, TMEM210, CDC73,
KRT222, ITGAL, SSH2, TLE3, MAPK10, SERTAD2, ABR, THUMPD3, DCP2, UFSP2, SACM1L, RGS9, PSPH, ARPC1A, TNFRSF12A, SCN7A, IPPK, KLHL8, RAB21, TAFA2, NPBWR2, ACYP1, TMTC1, PRICKLE1, ARHGAP23,
SLC25A14, TPRG1L, NCALD, MAMSTR, ZZEF1, USHBP1, ESF1, RHOU, PLD6, SLC2A1, NBPF14, PIF1, CHD9, ATP9B, RASGEF1B, TRIM37, GPATCH8, RTP3, SYNDIG1L, CIART, BRD1, SLC29A2, FAN1, FBXO24, ITGA1,
FGB, MAP7D3, EML1, ZCCHC7, ITGB2, SRRM5, NAALADL1, LRRC49, DERL1, PATJ, ITGB7, MYL12B, ERICH1, SESTD1, TRPM7, TNFSF15, EBNA1BP2, PRND, C1orf210, CSPG4, PRKCB, RAD51, KATNIP, TCHP, ZNF497,
BPNT1, MAP2K1, SCAF4, CECR2, POMGNT1, TOMM40, TMEM175, SLC7A11, CHD7, ART3, COPG2, TMEM9B, OAZ1, FAM177A1, NUPR2, ADGRE5, PLPP4, NOS3, SLC6A17, METAP2, NPB, BOLA1, DNAJC11, SEM1, RMDN3,
GLI4, FDX2, ALG3, LRRC1, DLX1, GPR6, FRG1, MAP3K21, STING1, ERV3-1, UBXN1, ZNF70, MED18, ZW10, CNEP1R1, MFAP1, SLC49A4, SPAG4, ZNF230, KLHDC9, SFMBT1, MCTP1, GNAL, LDB2, BLOC1S6,
EFCAB11, MOCOS, CES4A, CCDC92, RAB18, CAMSAP2, MPHOSPH10, AHDC1, CFAP54, SH3BP2, C2CD5, GTPBP3, RNF123, DCAF5, PLEKHG5, GDPD1, PAX9, IL17RE, NR1I2, RPTN, TEAD1, ZMAT1, FRK, NASP, SMUG1,
MIXL1, RAB11FIP4, CMTR1, CCDC148, SRSF10, C9orf43, PRDM12, GCM2, ZBTB37, CENPW, FADD, ZNF814, S1PR5, PSEN1, AFF3, TMEM39B, POGZ, TTC21A, ATAD3A, HELT, CALHM5, CBX2, RAD51AP1, MYO1H, MARCHF9,
CAST, SLC7A2, SHPK, EXOC3L4, ENGASE, TRIM45, INPP4A, TIMM13, GALNT4, DNAH14, EPHX4, UNC13D, KAT6A, SRCIN1, ARL16, FAAP100, TENT5C, ZNF264, APOBEC3B, SURF1, RASGRP2, GEMIN7, PRDM1, SFXN3, FEZ1,
LINC03040, PPARD, ERMARD, SENP7, FAM3D, PEX12, WDR48, KIRREL1, EIF4A3, SAMD10, CRYBG2, CEP162, CMC4, ZNF431, NADSYN1, FGF17, DIO3, MRPL33, SMIM2, RALGDS, FBXW5, STAM2, PIWIL1, HIVEP3, SDHAF2,
PTBP2, ANGPTL7, ZNF385B, FAM162B, ZNF799, LRRC75A, BTG4, DCAKD, GTPBP1, PPL, NHEJ1, SAMD9L, RPS9, DLK2, STMN3, KRT7, SP140, AGO1, VIRMA, KIF3A, VENTX, URB2, CCDC9B, ARPP19, NFIC,
DGCR8, HPX, DNAH9, SHANK1, C16orf95, UBE3B, SHC1, MAB21L3, SSR4, ANO1, NDUFAF3, SLC39A11, TEX22, EMC9, FXYD3, RADIL, TEX48, TRIQK, MEAF6, SBF2, ARRDC3, LMTK1, LUC7L, ARAF, TNS4,
ZSCAN16, FABP3, SREBF1, ZNF30, TSPAN9, EFCAB13, SNTA1, DOCK9, SLC4A9, RUBCN, AGT, APCDD1L, NDUFAB1, ZMPSTE24, PLEKHH2, RPS6KA2, BARD1, FBXO36, ZNF219, PRMT9, PLEKHG7, CCDC86, GRIP1, COA7, PAQR7,
TRIP6, PDGFRB, PRKCQ, TBP, RNF141, KCTD15, SEC14L3, RPRD1A, ANGPT4, TBC1D15, NOTCH3, PHTF1, RFX1, SUPT20H, KCTD11, PPP2CB, COL1A1, SERPINB6, DCAF15, CEP57, SNAP23, EPN1, FAM114A2, GNG13, TRAPPC5,
LIMD1, WDFY1, FAM149B1, PECR, RAPGEF4, OBSCN, LEPROT, CBLB, SMIM28, LYRM2, NDRG3, IFI30, ABCC10, CNOT4, ESM1, NRP2, IQGAP1, PSME3, RNF183, NKTR, NDUFB11, SV2B, C10orf90, ZIC1, XKR7,
SCP2, IGFN1, SGCA, CHMP6, SEMA6C, RAB3GAP2, LRP2BP, MAPK13, BAZ1A, RNF115, PLEKHS1, COPZ1, PLIN3, PMEPA1, PHC2, CTSO, TRIO, FAM25C, FAM193A, GPR61, FSD1, RAD21L1, ATP8A1, SEPTIN11, RFWD3,
SPMIP8, ZFP28, CDCA4, CTH, NGLY1, SLC66A1, CCDC57, PUS3, PTPRE, EML3, FADS3, VIPAS39, RETSAT, ZGRF1, ERN1, B4GALT3, SEC61G, CREG1, ZNF48, MRPL57, MACROD1, CHI3L1, VCPKMT, COG5, CD72,
TRPC5, COPG1, FBLN7, PRELP, KPNA2, APH1B, CELSR3, CASKIN1, MLLT10, CYTH2, SERHL2, DEXI, XRN2, HYLS1, RNF4, ASPH, ZNF224, MATCAP2, C1QL3, GPS2, LAMB3, DDX56, ZNF324, TJAP1, TYW2,
AGAP1, COL4A2, ANKHD1-EIF4EBP3, CRYZL1, RAB5C, SUCLG1, GJC1, IKBKG, NAF1, BTBD8, DCBLD1, KIF13B, CALHM1, FANCD2OS, COL21A1, GPR141, H2BC26, CC2D2A, STX11, EEF2K, ARL5B, CNGA3, TMEM192, IMPACT, ZNF141,
MAN2A2, FBXO44, SLC25A6, AMBRA1, TTF1, SDHA, TMEM185B, MORF4L2, BRIX1, RPAP3, SEC14L2, MLXIPL, NUDT3, CDK2AP1, ZNF285, CPNE1, BMP1, COX4I1, MLYCD, IMP3, GPT, UBE2I, ALOX5, PHYKPL, ABCG2,
NCAPD3, TTL, ILDR1, CYP1B1, TIMM23B, MBD3L1, TMEM59, NSRP1, RALGPS1, MAFA, FAM9B, ENDOV, TLE5, POLR2K, PDE4D, KL, UBE2E1, GTPBP4, COMMD7, WTIP, RASL10B, PACS2, BRD9, TTPA, HBB,
CCDC8, WDR74, DHX29, REEP1, ZNF641, DAAM1, EGLN1, HCRTR1, ZNF608, FERMT3, SPTLC3, TP53I3, DHRS2, TMEM250, NEXMIF, SUPV3L1, RPS6KA3, CDC42SE2, ITPR2, GAD1, GALNT16, RPS6KA6, ALG1, CNOT6, TPD52L2,
PLAA, SF3B2, TMEM105, HBQ1, THNSL2, FBXO28, B4GALT1, PIGN, TAFAZZIN, STK11, HES2, ZMYND12, COL4A1, YBEY, P2RX7, MIR1915HG, PLBD2, MAP1LC3B, MOGS, RPL35, HYAL2, HEATR4, OARD1, ADAM33, RAP2B,
LRR1, NUDT5, PKDCC, MTERF3, RABL3, LHX6, ARHGEF19, IPO9, DDX25, ZNHIT1, DIP2C, DXO, TP53INP2, SLC33A2, GGCX, POLD1, TMEM151B, TRPC4AP, MMP25, TMEM60, PGLYRP4, ZNF783, RNF6, CRISP3, CARHSP1,
KLHL23, TSPAN13, GALNT6, C7orf25, GATD1, DHH, CELF6, NTRK2, RXYLT1, NTN4, HAUS8, BNC1, IPO8, DNTTIP1, ANGPTL6, ADRA1D, SRSF9, AMPD3, ATIC, CCDC85B, BICRAL, C21orf91, MAPK7, ACBD3, ANKRD26,
CARD10, DLG3, PLAGL2, FBXL4, TMEM127, TSLIG3C, WFDC1, CHI3L2, HHATL, ADAM8, GSPT2, DEDD, METTL26, HS2ST1, PLA2G4D, ZNF232, OLAH, LRCOL1, SLC8A2, ZNF684, TMEM38B, FLNB, SLCO3A1, UBC, CEP72,
CREG2, RHOB, TBC1D16, GABARAPL2, ENPEP, POLR3GL, GMFB, ATP10A, PSMD11, NT5C1A, TOE1, SLC6A9, SUPT5H, MZT1, MYO1E, TECPR1, BCL7A, FBXO17, CHST14, CSNK2A2, LSS, CCDC192, MS4A12, SGMS2, TSPAN19,
KCNS2, ZNF71, TUBA4B, TLCD4-RWDD3, IRX4, UPF1, CTPS1, PLSCR1, KLC1, KIAA0753, HNRNPL, CX3CL1, PDRG1, C2CD2L, RAB40B, PAPSS2, DIS3, BDH1, SLC39A1, PAK4, UCP2, HNF4A, DCPH1, AIMP1, CDH26,
RNF2, THAP2, FBXL7, CXCL1, CNNM1, GPATCH2, ANKRD11, PELI2, GBP4, MAGEE1, PDLIM2, HOXC6, ZNF177, NCAPH2, PARD3B, NDRG2, PSMF1, RAD9B, LGALS1, OR5C1, WNK2, BMPR1B, TSPYL1, LAG3, VDAC3,
CYP27B1, RSBN1L, WLS, EDC3, EGR2, FAM24B, CDK7, SHMT1, ZNF275, IGLV2-33, PORCN, RAB12, TAF13, NUCB2, BABAM2, GOLPH3L, AUH, ITIH5, GLB1, ANO2, LSM6, LHPP, SLC16A10, KLK8, CNPY3,
TLX3, BCAN, RPS15, NR4A1, COX5A, TMEM216, QSER1, PER3, TNKS, SUOX, MSL3, SLC35D1, TRAPPC2B, DUT, KIFBP, SPAST, ARHGAP4, ADGRF4, LETM1, DHX15, KCND2, ANGPTL2, PABPC4, AK4, SLC4A10,
RAB11FIP5, MOSPD3, ANKRD29, PLA2G4C, ETFDH, TAF1C, ANO3, NPEPPS, C1QTNF1, APAF1, ATF5, P4HB, ZNF836, PPP4R1, SPINK13, ACP2, PLIN1, MPO, TMEM268, NDUFV1, SLC71A1, DAXX, CNTF, AIM2, TRAPPC3,
SRR, HMGCS1, LDLRAD1, HIGD2B, KCNQ3, TECR, TSSK2, CYFIP2, RBM11, APOA2, TNFRSF9, XDH, PDSS2, STRIP1, LDOC1, KIAA0513, SNX4, NTN1, SERTAD1, CLDND1, NME9, HES4, BYSL, MRPL51, TRIB1,
KCNK10, LRRD1, MAML3, TMEM191C, FMNL3, HACL2, ELK4, MBNL1, FST, DROSHA, NR2F1, CLDN9, IFT25, ATF6B, NOCT, KRTAP5-2, CLVS1, ZFP91-CNTF, FAS, BCL7C, CHAC1, FRAS1, HOXD9, PER1, DNAH5,
SPRR3, NOL7, CHST3, TM2D3, DPP8, TGFB1, POM121, PRKCSH, ARHGAP29, PSD2, DDX1, GNS, EVA1C, FOXH1, MAK, SLC13A4, TXNRD2, RESF1, M1AP, TTC9, AGO3, GSC, ARID4B, SYCP2, SLIT3,
APBA3, FBXO11, CD300H, DTWD1, SFRP5, ST6GALNAC5, POLR3B, METTL13, MTERF4, GATAD2B, SCRN2, CEP350, TRAP1, ACSL1, P2RX5, CEP70, CEP97, ZNF300, COX7C, VCF2, ITGA2, SCN8A, CCZ1B, ZNF250, ACTBL2,
FH, RASA1, PSG5, NFKBID, SPACA6, PRTG, DPM3, MYH3, PPP1CC, SELENOS, NEU1, EXOG, BZW2, PXDC1, RUMY1, FFAR4, CORO7, NUDT17, TCP11L1, FSD1L, UGT2B4, NINL, NEUROD2, ZCWPW1, SLC34A3,
BCAT1, ATMIN, YTHDC1, FMR1, ZNF714, FAU, SYDE1, NCSTN, COQ8B, CENPV, HMGCLL1, CCDC178, TTPAL, DEPDC4, TEX55, DDX54, LATS2, EHMT1, SDCCAG8, JUNB, BACE1, COPB2, FDFT1, MUCL3, FYRD1,
ZNF732, ADAM22, CHRNA1, SERGEF, IDH2, TXN2, ZNF780A, ANXA2R, ANXA2, UBTF, MYL11, JAG1, TEFM, CHKA, KHDRBS3, CDK10, TBCK, BOD1, NSUN5, RIGI, HSD17B11, BCAP31, JADE2, USP39, PIK3C3,
TRPM4, MED16, CCDC126, EAF2, CCDC78, C1QL1, ZNF813, MADD, RRAGA, TRMT13, ZNF135, PIK3IP1, FOXS1, MRTO4, PARD6B, KATNB1, TIMM9, DENND5B, SGSH, LMO2, IRF4, SLCO2A1, ZNF169, OAS2, SVBP,
FER, RBM15B, DHFR2, ARL1, CRISPLD2, LZIC, SENP1, PHF7, SLC25A35, RNF10, ZDHHC7, TFIP11, MYF5, ASPNAT, SLC51A, GPA33, SMOC1, SERINC5, GGA2, ADGRL4, ZSWIM9, MISP3, ZNF598, IL1R1, ZNF562,
MRPL43, CLCC1, MMS22L, MRPL44, RNFT1, DTX2, RPL8, ODC1, PGBD3, ZNF625-ZNF20, IHH, MMP16, SNX27, PRRC2C, DLEC1, IFNGR2, ARID3A, FAM171B, GARRE1, COL3A1, ARAP2, ZNF26, DAB1, SPOP, FIS1,
PINK1, EVI5, ST3GAL5, GALNT11, UBR1, ACAP2, SCUBE2, RPA3, MAGI2, MED4, LACC1, ATP5PB, CFAP46, TMEM238L, APOBEC3G, MLH3, CORO1B, MOCS1, HNRNPU, ADGRV1, MED21, MRPL53, HEMK2, ZMYM4, INAVA,
DNAAF4, BCAS1, CTIF, PFDN4, DDX50, SLC48A1, C1QL4, ATF7-NPFF, DYRK2, CACYBP, HSPA12A, RAB40C, SMIM5, AP4B1, TBC1D25, MID1IP1, CYP39A1, CDK19, IBA57, FAM3C, SPACA5, ZNF500, HECA, CFAP69, OPN3,
DNAAF6, LAMA2, C13orf46, TRIM4, LOXL3, ASMT, RAP2A, PKP1, PGAM1, UBLCP1, ABCG1, ZNF107, MCF2L, ISY1, FAHD2A, TIMMDC1, C1orf53, ZBTB35, RPL14, ATXN7L3B, MORN3, RRAGC, ZNF354B, SH3BP4, EVL,
TMEM154, SPEG, GPX2, ASAP1, SMC6, SMIM10L2B, C1RL, FLG, PRRT1B, NAA40, SULT2B1, REXO1, CST4, FBXL3, CWH43, WFDC5, BST1, RAB6D, LDLRAP1, C1orf141, INPP1, STAG3, YTHDF2, TFAP2E, FTSJ1,
CA6, RAB3B, AHNAK2, PRSS45P, CYP46A1, SFT2D3, ENSA, BLMH, C19orf73, MKNK2, DNAJC2, SMYD2, TRAC, CCDC7, MYO9A, ANKRD35, RNF113A, TIGD5, UEVLD, CAMKK2, NPTXR, RBIS, DNAH10, KIF1B, STAT4,
CDCA2, PGP, CTNNA2, ROCK1, LRP5, TMEM182, MTRNR2L8, GNGT2, GPSM1, LY6L, RTN2, MCPH1, NKAPD1, SCARB1, KMT2D, ALDH3B1, TEK, S100A2, HADH, HLA-G, E2F5, MMACHC, KRT24, PIGG, CDC42BPG,
KLHDC8B, ARFGAP2, SFXN1, ZNF341, GPR17, CD177, CARNS1, LYZL6, EBI3, LMF1, IRAG2, PCIF1, IGF1, CDIP1, ZNF442, SLC9A9, POPDC2, N4BP2L2, CIMIP2B, CEACAM1, MTHFSD, RBL2, ZNF335, TNFRSF1A, SAMD8,
SBSN, ENTPD6, TRIM27, PCGF2, SPTSSA, FAM133B, MED12, FZD9, CPD, MAPK1IP1L, SESN3, KLHL18, SNX17, ARHGEF3, PRUNE2, SERINC2, PLCG1, DUSP23, ERP29, ISLR2, C11orf24, A2ML1, ZNF662, CLEC11A, HSBP1L1,
SLC44A1, USP45, DYRK4, SLIT1, HELLS, FBF1, RIC1, SEMA4B, NPPB, NAIF1, HPSE, HAAO, LRRC43, SLC39A10, ARHGAP21, EP400, DHRS3, OSTF1, BAZ2B, ITPRIP, FAM220A, GRAMD2B, IPO4, MAPK3, DTYMK,
STX1B, CCNC, CRAMP1, SMIM20, EIF4EBP1, RNF222, UBQLN4, FYCO1, TTC4, SLC4A11, CSRNP2, RPP25, ARX, ZNF622, PKNOX2, NLGN2, TMEM47, SETX, TDRD10, GLIPR2, RWDD2B, RGS3, KLHL25, KPNB1, GUCA2B,
NLGN1, ODAD3, NXPH3, MAD2L1BP, CSTPP1, MTHFD1, ARK2N, RBM7, MAPK14, ARMC2, KLHL34, PRKAA1, CRACR2B, LGI2, HSPA1L, NECAB2, NDUFB7, YES1, ARPIN-AP3S2, MT2A, ZSCAN31, CLCN7, PAX6, DCHS2, RNF24,
BMP8A, FKBP5, SLC12A6, MZF1, LARP4, BICDL2, HTRA1, YTHDF3, DIP2B, IL17RA, HECTD1, ZBTB49, NISCH, THRSP, ZNF3, TIMM21, LHX9, NUMA1, ADH1B, HDHD5, PSMA2, MRTFB, TRIP13, NUDT16, MGRN1,
PIK3CA, DHX36, TTYH2, C4orf36, CCDC88B, TAPBPL, BAZ1B, NUDT22, MXD4, GMPR2, ZBED2, TTC32, PDIA3, TBX18, USP24, ETV7, S100A10, EIF1B, CHST13, COL18A1, DYNLT1, PHLDA1, BLM, CCL24, LOC102723971,
KLF14, CSNK2B, ZFP14, JAKMIP1, CEP20, TLCD5, CSMD2, PI15, SAMD4B, USP51, REPS1, TTLL4, APOL4, CBFB, MIEN1, MTM1, GCLC, IFI35, ZNF200, GNG4, ZNF480, UTP18, GIPC2, ZFP1, GRIN1,
WDR75, ELOA, SPRYD4, GPRC5D, ARL6IP5, FBRSL1, PRRG4, FBLN1, MACF1, CCDC102A, PDZD9, RSPH14, TUBA1A, PATL2, GIMD1, TAOK3, CTU2, PTCH1, IL40, TMEM26, XG, NDRG1, TXN, NTN3, TMEM25,
ZNF529, CFAP184, STKLD1, RMP64, CWF19L1, GTF2E2, FBXO38, NACC2, MAB21L4, DHRS7, TGFBR2, MAN1A1, SPARC, ATP5F1D, KDM4B, UQCR11, TP53INP1, CPSF2, CCNP, ADGRB1, INTS4, GABRB1, CIRSR, ECT2L, NQO2,
C9orf78, MED15, FBXO33, ACADVL, DPY19L2, BLOC1S3, EXT1, ZNF311, BCAR3, ORC3, HARBI1, COCH, TMEM62, PFN1, CLPP, BLOC1S5, SOS2, SKAP2, IFI27, SCIN, GAS2L3, TSEN15, GPHA2, ARL4A, MINK1,
UBB, EXOC6, ADAMTS5, CALCRL, SAP130, HERPUD1, SP110, CDC42BPB, AGAP3, RPS14, EIF4G2, MAPK11, HAP1, KCNQ1, SNX14, TOR3A, BEND4, AMD1, PTK7, KIF15, PPIE, CD55, DLC1, MYL5, CDS1,
CACNG6, KHDC1, SPMAP2, IFI27L2, WFDC2, TFR2, TP53BP2, GATC, IL5RA, FHOD3, NMRAL1, PRCP, TPST2, MORC3, FAM89A, PLOD3, PAG1, OIP5, ANXA4, LBHD1, CBR1, TMEM130, MAPRE1, MINDY1, EFCC1,
GNPTAB, FBN2, EXOC8, TRIM38, UBE2A, ZNF35, RIOK1, F2R, RSPO2, DCUN1D3, MBD4, ZDHHC3, GREM2, SLC25A29, TMSB15B, SGSM3, PRDM10, VWA5A, CHCHD10, TMC6, ANKRD13B, BTBD18, YARS2, CSNK1E, SLC4A1AP
